Curated Gene Ontology annotations of one organism
Evidence codes: EXP inferred from experiment; IDA direct assay; IMP mutant phenotype; IPI physical interaction; ISS sequence or structural similarity; NAS non-traceable author statement

3'-5'-RNA exonuclease activity (molecular function, GO:0000175)
- MERS-CoV 3'-5' exoribonuclease proof-reading complex: enables, NAS PMID:31578288

RNA endonuclease activity (molecular function, GO:0004521)
- MERS-CoV NSP15 complex: enables, IMP PMID:30135128

RNA-directed RNA polymerase activity (molecular function, GO:0003968)
- MERS-CoV polymerase complex: enables, NAS PMID:31138817
- MERS-CoV replication and transcription complex: enables, NAS PMID:32783916

cysteine-type deubiquitinase activity (molecular function, GO:0004843)
- 1a (Replicase polyprotein 1a): enables, ISS

double-stranded RNA binding (molecular function, GO:0003725)
- MERS-CoV primase complex: enables, NAS PMID:16228002
- MERS-CoV polymerase complex: enables, NAS PMID:19875418
- MERS-CoV 3'-5' exoribonuclease proof-reading complex: enables, NAS PMID:31578288
- MERS-CoV NSP15 complex: enables, IPI PMID:30135128

endopeptidase activity (molecular function, GO:0004175)
- MERS-CoV main protease complex: enables, IDA PMID:26055715

host cell surface receptor binding (molecular function, GO:0046789)
- MERS-CoV cleaved Spike protein complex: enables, IPI PMID:32203189
- MERS-CoV uncleaved Spike protein complex: enables, IPI PMID:32203189

identical protein binding (molecular function, GO:0042802)
- rep (Replicase polyprotein 1ab): enables, IPI with UniProtKB:K9N7C7-PRO_0000422452 PMID:30135128

methyltransferase cap1 activity (molecular function, GO:0004483)
- rep: enables, ISS

protein binding (molecular function, GO:0005515)
- 1a: enables, IPI with UniProtKB:Q64339 PMID:28438633; enables, IPI with UniProtKB:K9N638-PRO_0000422461 PMID:33024972; enables, IPI with UniProtKB:K9N638-PRO_0000422460 PMID:33024972
- rep: enables, IPI with UniProtKB:Q96PM5 (occurs in nucleus; occurs in cytosol) PMID:27519799; enables, IPI with UniProtKB:P05161 PMID:31765674; enables, IPI with UniProtKB:K9N7C7-PRO_0000422452 PMID:30135128
- N (Nucleoprotein): enables, IPI with UniProtKB:Q14258 PMID:32295922; enables, IPI with UniProtKB:Q13283 (occurs in cytoplasmic stress granule) PMID:34035218; enables, IPI with UniProtKB:P62136 PMID:34232536
- ORF4b (Non-structural protein ORF4b): enables, IPI with UniProtKB:O00505 PMID:29370303; enables, IPI with UniProtKB:O00629 PMID:29370303; enables, IPI with UniProtKB:P52292 PMID:29370303
- S (Spike glycoprotein): enables, IPI with UniProtKB:P27487 (occurs in cell surface) PMID:25461530; enables, IPI with UniProtKB:M1PFC6 PMID:29669833; enables, IPI with UniProtKB:P27487 (occurs in cell surface) PMID:29669833
- E (Envelope small membrane protein): enables, IPI with UniProtKB:Q68DX3 PMID:36115835; enables, IPI with UniProtKB:Q6P0Q8 PMID:36115835; enables, IPI with UniProtKB:Q86UL8 PMID:36115835

single-stranded RNA binding (molecular function, GO:0003727)
- MERS-CoV nucleocapsid complex: enables, IDA PMID:29793506
- MERS-CoV NSP9 complex: enables, NAS PMID:14962394
- MERS-CoV NSP15 complex: enables, IPI PMID:30135128

membrane fusion (biological process, GO:0061025)
- S: involved in, NAS PMID:32203189
- MERS-CoV cleaved Spike protein complex: involved in, NAS PMID:32203189
- MERS-CoV Spike - human DPP4 receptor complex: involved in, NAS PMID:32203189
- MERS-CoV uncleaved Spike protein complex: involved in, NAS PMID:32203189

positive regulation of RNA biosynthetic process (biological process, GO:1902680)
- rep: involved in, NAS PMID:22039154
- MERS-CoV primase complex: involved in, NAS PMID:22039154

positive regulation of viral entry into host cell (biological process, GO:0046598)
- S: involved in, NAS PMID:32203189
- MERS-CoV cleaved Spike protein complex: involved in, NAS PMID:32203189
- MERS-CoV uncleaved Spike protein complex: involved in, NAS PMID:32203189

positive regulation of viral genome replication (biological process, GO:0045070)
- rep: involved in, NAS PMID:30135128
- MERS-CoV primase complex: involved in, NAS PMID:30135128

protein K48-linked deubiquitination (biological process, GO:0071108)
- rep: involved in, IDA PMID:25142582

protein K63-linked deubiquitination (biological process, GO:0070536)
- rep: involved in, IDA PMID:25142582

protein processing (biological process, GO:0016485)
- rep: involved in, IDA PMID:26055715
- MERS-CoV main protease complex: involved in, IDA PMID:26055715

receptor-mediated endocytosis of virus by host cell (biological process, GO:0019065)
- S: involved in, NAS PMID:32203189
- MERS-CoV Spike - human DPP4 receptor complex: involved in, NAS PMID:32203189

receptor-mediated virion attachment to host cell (biological process, GO:0046813)
- S: involved in, NAS PMID:32203189
- MERS-CoV cleaved Spike protein complex: involved in, NAS PMID:32203189
- MERS-CoV Spike - human DPP4 receptor complex: involved in, NAS PMID:32203189
- MERS-CoV uncleaved Spike protein complex: involved in, NAS PMID:32203189

symbiont entry into host cell (biological process, GO:0046718)
- S: involved in, NAS PMID:32203189
- MERS-CoV Spike - human DPP4 receptor complex: involved in, NAS PMID:32203189

symbiont-mediated suppression of host ISG15-protein conjugation (biological process, GO:0039579)
- rep: involved in, IDA PMID:25142582

symbiont-mediated suppression of host NF-kappaB cascade (biological process, GO:0085034)
- ORF4a (Non-structural protein ORF4a): involved in, IDA PMID:24318862

symbiont-mediated suppression of host PKR/eIFalpha signaling (biological process, GO:0039580)
- ORF4a: involved in, EXP PMID:27783669

symbiont-mediated suppression of host innate immune response (biological process, GO:0052170)
- rep: involved in, IDA PMID:25142582

symbiont-mediated suppression of host transcription (biological process, GO:0039653)
- rep: involved in, IDA PMID:26311885

symbiont-mediated suppression of host translation (biological process, GO:0039604)
- rep: involved in, IDA PMID:26311885

symbiont-mediated suppression of host type I interferon-mediated signaling pathway (biological process, GO:0039502)
- ORF4b: involved in, IDA PMID:24443473; involved in, IDA PMID:24318862
- ORF5 (Non-structural protein ORF5): involved in, IDA PMID:24318862
- ORF4a: involved in, IDA PMID:24318862
- M (Membrane protein): involved in, IDA PMID:24318862

viral RNA genome packaging (biological process, GO:0019074)
- N: involved in, IDA PMID:29793506
- MERS-CoV nucleocapsid complex: involved in, IDA PMID:29793506

viral RNA genome replication (biological process, GO:0039694)
- rep: involved in, NAS PMID:32288963; involved in, NAS PMID:14962394; involved in, NAS PMID:31138817
- MERS-CoV NSP3-NSP4 complex: involved in, NAS PMID:32288963
- MERS-CoV main protease complex: involved in, NAS PMID:32288963
- MERS-CoV NSP9 complex: involved in, NAS PMID:14962394
- MERS-CoV polymerase complex: involved in, NAS PMID:31138817
- MERS-CoV 3'-5' exoribonuclease proof-reading complex: involved in, NAS PMID:31578288
- MERS-CoV NSP15 complex: involved in, NAS PMID:30135128
- MERS-CoV replication and transcription complex: involved in, NAS PMID:32277040

viral replication complex formation and maintenance (biological process, GO:0046786)
- rep: involved in, NAS PMID:32288963
- MERS-CoV NSP3-NSP4 complex: involved in, NAS PMID:32288963

endopeptidase complex (cellular component, GO:1905369)
- rep: part of, IPI PMID:26055715

endoribonuclease complex (cellular component, GO:1902555)
- rep: part of, IPI PMID:30135128

exoribonuclease complex (cellular component, GO:1905354)
- rep: part of, NAS PMID:31578288

host cell Golgi apparatus (cellular component, GO:0044177)
- N: located in, NAS PMID:17210170
- ORF5: located in, EXP PMID:24318862
- M: located in, IDA PMID:24318862
- E: located in, IDA PMID:24318862
- MERS-CoV nucleocapsid complex: located in, NAS PMID:17210170

host cell Golgi membrane (cellular component, GO:0044178)
- M: located in, EXP PMID:24318862

host cell cytoplasm (cellular component, GO:0030430)
- 1a: located in, ISS
- rep: located in, ISS
- ORF4b: located in, EXP PMID:26631542
- ORF4a: located in, IDA PMID:24318862

host cell endoplasmic reticulum (cellular component, GO:0044165)
- ORF3 (Non-structural protein ORF3): located in, IDA PMID:24318862

host cell membrane (cellular component, GO:0033644)
- rep: located in, NAS PMID:29162711
- MERS-CoV NSP3-NSP4 complex: located in, NAS PMID:29162711

host cell nucleus (cellular component, GO:0042025)
- ORF4b: located in, IDA PMID:24443473; located in, IDA PMID:24318862; located in, EXP PMID:26631542

viral RNA-directed RNA polymerase complex (cellular component, GO:0031381)
- rep: part of, NAS PMID:31138817

viral capsid (cellular component, GO:0019028)
- N: located in, NAS PMID:29793506
- MERS-CoV nucleocapsid complex: located in, NAS PMID:29793506

viral envelope (cellular component, GO:0019031)
- S: located in, NAS PMID:32203189
- MERS-CoV cleaved Spike protein complex: located in, NAS PMID:32203189
- MERS-CoV uncleaved Spike protein complex: located in, NAS PMID:32203189

Organism: Betacoronavirus England 1
